# seminal vesicle morphogenesis (GO:0061682)

Organism: Mus musculus
Source: miEAA, GO Annotations indirect mature

microRNAs (2):
- mmu-miR-186-5p
- mmu-miR-425-5p
